Gene set: SMBVR(WBbt:0004973)
Species: Caenorhabditis elegans
Database: WormEnrichr library Anatomic Associations WormBase 2018
Set type: genes associated with an anatomical structure

Genes (11):
ceh-24, cho-1, efn-2, flp-12, lim-4, sox-3, unc-17, unc-42, unc-7, unc-9, vab-8
